Organism: Homo sapiens
Source: Harmonizome
Statements describing functions of genes distilled from biomedical publications

hormonetransferrin: GH1, TF
egfrerkmediated: DERL1, EGFR, MAPK1, MAPK3, MMP2, MMP9
migrationstimulating: IQGAP1, MRTFA
mir149ttmir196a2cc: MIR146A, MIR149, MIR196A2
a2mg: A2M, CTSD
phosphatase6: PPP6C, PPP6R1, PRKDC
epitheliumtomesenchyme: CDH1, CDH2
inducedsputum: CAMP, PLAU
groupings: CYP19A1, SLC6A4
transitionemt: TGFB2, TMPRSS4
glucosetreated: AKR1B1, PODXL, WT1
cdc4: CCNE1, FBXW7
systemdrosophila: CREB3L1, CREB3L2
chk1chk2cdc25c: CDC25C, CHEK1, CHEK2
phosphatasepest: PPP1CA, PTPN12
axonogenesis: BCL11A, CASK, CD68
  De novo generation of a long process of a neuron, that carries efferent (outgoing) action potentials from the cell body towards target cells. Refers to the morphogenesis or creation of shape or form of the developing axon. (Gene Ontology, GO_0007409)
sarcomagenesis: EWSR1, EZH2, POU5F1
transductional: CHRM1, P2RX7, SOD1
as2: SRSF1, TNNT2
bh2: BCL2, VEGFA
imperfectacausing: SACK1H, HPX, KLK4, MMP20
amegakaryocytic: MPL, THPO
ulcerating: ALK, KRAS, PLA2G4A
ageofonset: APOE, GABRA2, MIR146A, MT-TL1, SERPINA1
cordderived: CD274, CD34, ELN, IDO1
csaenhanced: AKT1, PTEN
spindlepole: CENPE, CLASP1, CLASP2, HASPIN, CNOT12
  Either of the ends of a spindle, where spindle microtubules are organized; usually contains a microtubule organizing center and accessory molecules, spindle microtubules and astral microtubules. (Gene Ontology, GO_0000922)
mir124a2: MIR124-1, MIR124-2, MIR124-3
cdk2brca1nucleophosmin: BRCA1, CDK2
atresias: TGFB1, TGFBR1, TGFBR2, TTC7A

Collection: GeneRIF Biological Term Annotations
